rad9
Homo sapiens, Harmonizome dataset GeneRIF Biological Term Annotations

Set type: biological term
Association: gene-biological term associations from literature-supported statements describing functions of genes
Measurement: association by literature curation

Genes (20):
ABL1 AQP5 AR ATR CLSPN CSNK2A1 ERCC4 FEM1B HUS1 HUS1B ITGB1 MUTYH PRKCD RAD1 RAD17 RAD18 RAD9A RPA1 TLK1 TOPBP1
